Gene set: RANGRF
Species: Homo sapiens
Database: Enrichr library BioPlex 2017
Set type: proteins that physically interact with the named protein or belong to its complex
Resource: http://bioplex.hms.harvard.edu/

Genes (12):
SAPCD1, LRRC56, TSEN15, RAB30, ZNF266, RAB3A, MUC20, IGSF6, SGCZ, WDR59, B2M, RAN
